# Enteroendocrine cell, Stomach, Gastric Cancer

Organism: Homo sapiens
Source: CellMarker 2.0
Tissue: Stomach
Condition: Gastric Cancer

Marker genes (7):
- CHGA (chromogranin A): experiment (PMID 31067475, 35087207); review (PMID 34702982)
- CHGB (chromogranin B): experiment (PMID 31067475); review (PMID 34702982)
- GAST (gastrin): experiment (PMID 35087207)
- NEUROG3 (neurogenin 3): experiment (PMID 31067475)
- PROX1 (prospero homeobox 1): experiment (PMID 35087207)
- TAC1 (tachykinin precursor 1): experiment (PMID 31067475)
- TPH1 (tryptophan hydroxylase 1): experiment (PMID 31067475)

Cell Ontology: CL:0000164
Papers: Dissecting the Single-Cell Transcriptome Network Underlying Gastric Premalignant Lesions and Early Gastric Cancer. Cell reports 2019 (PMID 31067475) | Mapping the genomic diaspora of gastric cancer. Nature reviews. Cancer 2021 (PMID 34702982) | Single-cell analysis of gastric pre-cancerous and cancer lesions reveals cell lineage diversity and intratumoral heterogeneity. NPJ precision oncology 2022 (PMID 35087207)
